Regulon: STZ binding targets (part 1 of 2)
Species: Arabidopsis thaliana
Database: Plant Cistrome DAP-seq (O'Malley et al. 2016)
Family: C2H2
Product: salt tolerance zinc finger
GEO sample: GSM1925254
Assay: DAP-seq on PCR-amplified, unmethylated leaf genomic DNA
Peaks: 15805
Target rule: peak summit from 1,000 bp upstream to 200 bp downstream of the gene start

Genes with a peak near their start (3379):
HCF106, NAMT1, AT4G28370, AT3G11600, AT2G30760, AT4G17085, AT1G73810, SHN1, AT3G49300, MBD10, AT2G16016, AT3G25290, AT4G03165, AT5G03050, AT1G65900, LEW1, AT1G14160, AT3G03826, UTR6, AT5G37410, AT1G77910, AT5G08400, OPT5, AT4G31660, AT5G14090,
FKF1, AT3G58690, PRA1.G2, AT1G05060, AT3G22430, IIL1, AT1G80500, AT5G48750, CRK40, AT2G41890, CuAO1, AT4G27840, AT1G79520, RAB8C, AT5G59460, PROPEP4, AT2G37960, AT2G35200, AT4G31320, GSTF5, AT1G72270, EPR1, AT2G35795, AT4G15270, AT1G76190,
AT4G37080, AT4G37810, AT1G49640, CYP705A25, TPPE, AT4G31248, AT2G22890, CYP97A3, AT3G26782, AT1G49975, AT1G01310, AT1G77040, AT1G62060, LEA14, AT4G05631, PYD4, AT5G23550, AT1G56310, AT5G41050, AT4G34760, AT1G61740, AT4G01270, CHR34, AT1G72852, AT5G15050,
AT2G03780, AT3G02715, AT3G14710, AT1G53541, AT1G35365, AT1G15200, CCMH, AT1G11112, AT5G52070, AT3G62360, HIPL2, AT1G71280, BGLU18, ATHB-15, AT4G18205, AT5G14690, AT3G25510, CRF11, AT1G72490, AT5G58790, AT1G80320, UNE6, EIF3G1, IQD11, AT2G31930,
AT3G50620, LOG2, GHR1, MIR166c, MEB1, ADS1, AT5G09560, AT5G07571, MYB12, AT1G32190, HSD5, AT4G03590, AT5G10080, BRX, PME38, AT1G52780, CPC, AT2G39300, WIT2, ZAT6, GLR3.6, AT3G54130, AT2G35747, CYP71B25, CBSX5,
NEF1, U49.1, AT5G11010, RIBA3, NAC096, AT2G28085, AT2G34150, AT4G38080, AT2G27775, AT1G15160, AT1G78280, GAMT1, AT1G21420, AT1G38950, AT1G15770, AT4G37850, AT3G58020, SBT1.3, AT1G05430, AT4G34265, AT1G14455, AT3G13662, PLP8, AT5G19810, SERAT1;1,
AT2G04810, AT1G77200, PP2C52, AT3G26070, CBL6, SEOR1, AT2G39110, AT1G43680, SHH1, AT4G15020, AT1G77620, AT4G13600, MPK2, PHS1, AT5G63280, AT3G44700, AIP3, AT5G46190, AT1G48220, AT5G28740, GSTU14, AT3G53680, AT5G50410, AT4G19045, AT4G09430,
AT4G16410, LACS2, AT5G01595, BGLU14, AT5G59650, AT1G61000, WRKY66, AT3G60490, AT5G18430, AT1G19470, AT5G38895, AT5G63080, AT5G66675, ORP4A, AT3G52490, AT2G39540, APX1, MAP18, HON4, AT4G10420, AT5G06165, VAMP727, AT1G14686, MYC4, AT3G28170,
AT2G23680, AT3G44830, AT5G41980, AT1G78010, AT3G44940, AT4G32990, IQD28, RLP40, AT4G00920, BIA1, AT4G02720, AT5G09390, AT3G47020, CBL, AT4G28360, MEE53, AT5G56790, SCL14, AT5G49015, AT2G28660, AT5G46160, AT4G09620, HA3, AT3G54000, AT5G65910,
ATCHX13, AT2G36261, AT4G21630, AT5G10560, GSTU4, AT5G56850, AT4G29360, AT4G18680, HAF2, RAB1C, AT2G22425, AT3G14860, ZFP8, AT5G59385, GAPC2, AT4G20820, STP4, AT5G02240, PDF2.5, NPR4, SPP, AT3G47830, AT4G27657, AT2G45920, LTP12,
PSAN, AT5G12350, AT3G46340, AT3G15534, GATA2, ICU2, AT5G60805, AT3G51075, AT4G36190, AT3G53860, AT3G07030, TLL1, YSL6, LYK4, PTB1, E2F3, AT1G78860, DIR1, AT2G30000, AT5G19920, ROPGEF11, AT3G01260, AT3G06280, CYP71A26, AT1G27900,
SDG38, AT2G04360, SGT1B, CYP705A8, AT3G25221, AT3G04440, DUR3, TRM17, CYP72A8, SPDS1, CXE13, AT3G19990, HUB1, AT1G15060, MIZ1, CYP71B10, AT3G02390, TWD1, GH9B8, AT5G03440, INO, AT1G10530, AT1G56150, AT1G72250, AT4G08240,
U6-1, LAP1, AT1G09460, ASG8, AT3G29630, BIL4, AT2G24310, AT1G48750, AT5G26300, AT5G54460, AT2G25169, AT5G55840, AT3G18120, RPB5D, AT1G64580, UGT71B5, AT5G18840, AT1G07380, AT5G05320, CAM5, AT3G54410, AT5G16340, AT1G77670, AT5G18540, AT5G49555,
AT5G12310, CDS1, ADT2, AT5G67540, TAP46, XYL4, AT2G07213, AT5G50180, AT2G20870, AT2G21820, AT3G26080, AT5G52940, MIR157d, CKS2, AT3G28460, SERK2, AT5G10504, AT1G53345, HB32, UFO, AT5G45530, AT3G08980, AT3G23450, HO2, AT1G77750,
AT5G26731, DER2.1, AT4G23720, SWAP70, CYP78A5, OLEO1, AT3G58110, AT4G22214, AT1G80290, AT5G09655, AT5G49420, AT5G65240, AT4G32430, AT2G42960, AT1G50950, UTR1, AT1G28240, RLP3, AT2G44995, AT2G35830, AT1G56190, PUM17, AT3G24330, NAC064, AT1G79890,
AT2G36835, AT5G58110, AT3G26750, AT5G43690, AT3G25120, AT2G21290, AT5G20181, WAG2, AT5G23989, AT3G18570, NAC024, WAK2, AT1G09590, AT4G38405, AT1G71700, AT1G32970, LBD1, TET14, AT1G75770, AT1G13920, AT2G18910, AT3G16780, STZ, ENODL3, AT1G78172,
AT1G20180, UCC1, AT1G26665, AT5G01015, HCA2, AT3G13190, AT1G20740, AT5G37140, AT1G75900, LBD19, AT5G67265, TSPO, AT4G02725, AT3G58930, AT3G46490, ATIM, BSK3, RAPTOR2, C2, MIR166f, UBC11, MOS11, AT5G01881, AT2G40640, AT2G22905,
AT5G14130, AT5G17760, AT1G67510, HB1, MES14, PBE1, IAA8, BAM2, ENODL1, AT2G30540, WNK6, AT5G12000, LSH1, AT1G48360, AT1G68040, AT5G26330, AT3G61310, AT3G49930, SWP, AT3G03330, SRF3, AT3G58820, AT3G45275, AT4G39840, AT1G16320,
GID1A, AT5G10760, AT2G41945, AT1G54590, AT1G07220, AT5G16330, AT4G04940, AT3G26350, AT1G62680, AT1G24160, NAC023, AT2G35790, AT1G62950, AT4G14600, CLPX, AT2G31725, AT3G06335, AT1G68420, AT5G26630, AT2G19146, CLV1, AT1G26190, AT1G29950, AT5G40410, WAKL1,
AT4G31100, AT2G46300, AT5G49000, FLP, RALFL21, AT5G49100, AT4G24950, AT5G09570, AT5G12150, AT3G43950, ATHSRP54A, AT3G58420, GPS1, MEE39, AT4G02010, CSLD4, TBL43, ATLP-1, SSN2, IDH-VI, AT5G63040, UF3GT, AT3G21290, SMP1, IDD12,
AT1G53410, CLE25, AT4G32290, RFC1, KNAT2, GSTT3, AT4G27120, PPT1, AT3G07350, AT2G29920, AT3G15570, Hop1, AT5G48040, AT3G55680, AT5G64120, AT3G02065, MIR169c, AT1G77600, AT5G65620, AT5G38780, PHOT1, AT2G17442, VDD, AT3G21670, AT3G59415,
AT2G47850, AT3G26235, AT1G62070, AT4G27852, SAUR29, AT2G47320, AT3G27360, AK-HSDH II, AT2G26865, BIM1, EXPB3, TMKL1, AT5G51180, AT1G29720, AT5G40910, IDN2, AT5G62998, AT1G71070, AT1G74910, AT4G18670, FUS9, AT1G09230, KCS19, BSMT1, AT3G25490,
APX3, DJ1D, CRK, TPP, AT5G13890, SCPL27, GAI, AT5G63010, AT1G29490, TYRDC, AT1G17160, AT1G78922, AT5G12280, AT5G11460, SRG3, AT4G23030, AT2G19540, AT4G14520, AT5G11990, AT1G15650, AT3G09730, AT1G76270, AT2G34315, EMB3011, AT3G45040,
AT5G02890, RLK902, AT2G38680, AT4G33910, NF-YA8, AT4G27590, AT1G20730, ERS2, GATA6, AT1G79740, AT1G51970, AGO1, PRMT4A, BGLU34, AT3G17020, AT4G23103, PHYE, ZIP6, RLP52, AT4G24810, AT5G48575, emb2076, AT3G09990, AT5G44710, ACR4,
UGT71C3, AT5G27560, HSP23.6-MITO, AT1G18680, SR, AT4G39470, BRCC36B, VHA-E2, AT4G30170, IAA34, PERK7, SWI3B, AT3G07640, Tic22-IV, ECT5, AT3G17845, LPA1, CHR23, TBL31, MPI7, AT1G28850, AT3G06830, AT5G37460, AT5G50050, SVL1,
AT4G39195, AT4G10000, FER, SEC1A, AT5G64670, ILP1, TON1A, AT3G60180, ABCC6, AT5G37760, AT4G01170, AT4G16850, AT5G23490, AT1G11470, EMB1270, AT2G13450, AT1G25570, AT5G45180, AT1G09200, JP630, AT1G22790, DJ1A, AT5G44570, AT1G03520, sks16,
MAN7, EXPA2, GRX4, AXS2, AT1G72690, AT2G27505, AT3G43722, AT1G64800, AT5G55680, ENDO4, DML1, AT1G30700, AT1G53010, AT3G59190, AT5G20120, AT5G01130, RALFL32, AT2G42520, AT5G53144, AT3G06895, MYB67, AT1G56020, DPE2, AT1G28540, AT2G45120,
AT2G34750, HRS1, RALFL25, AT3G21660, AT2G42388, AT2G42180, AT4G03200, AT3G16712, AT3G50730, WAK1, AT3G52530, AT1G08125, AT3G31950, AT1G11125, AT1G32375, AT1G25320, AT3G49645, XBAT35, CHIL, RR12, RIP4, MIR844, AT5G17650, AT1G33340, AT1G31410,
AT4G19050, RABA1i, AT1G28390, PSAD-2, CLPR4, AT4G15000, CYP96A5, RBL12, AT2G26511, AT1G49460, ABCI13, RLP24, AT4G10270, MIR164c, SQE2, AT4G21820, AT2G14060, 3BETAHSD/D1, AT4G09880, RABG1, AT5G49110, AT4G16765, AGO5, AT3G10200, NF-YA2,
AT5G64380, COL2, AT4G33070, AT3G22470, CUTA, AT2G05530, AT4G00530, AT2G17240, AT5G17280, bZIP1, AT5G66052, MEE26, EMB1586, PCNA1, YLS8, AT3G04300, UGT71D1, FRS8, AT3G16710, AT3G58700, RTFL11, AT2G24250, CNGC12, HMGB5, AT2G27330,
AT2G48121, AT3G60450, TOM20-2, NPGR1, AT3G43430, AT4G07524, AT5G50423, AT1G56085, DRL1, AT3G14870, AT2G32000, CYP77A6, AT3G07115, CIP7, AT4G26450, AT5G10525, AT3G07230, AT1G26100, AT4G32560, KNATM, MES6, CYP705A15, MEE8, AT3G19200, RIE1,
AT3G62070, PRT6, GRP9, AT5G66390, AT5G18780, AT3G55490, AT3G04660, BZS1, AT4G34412, AT2G40925, AT2G25735, AT1G79540, KPHMT1, AT3G57965, AT3G15010, AT4G12825, EMB3105, SARK, AT5G15940, AT5G61310, AT5G23410, IRX12, AT4G33865, BGLU12, CSLC5,
AT3G58180, AT5G44760, FLA9, OCP3, AT5G53330, TIFY8, AT4G03827, AT1G54010, AT1G02370, CYP71A18, AT2G38600, AT1G19485, GONST3, AT4G19470, AT3G07580, CKS, AT4G36860, MIR823, AT1G32910, AT1G32220, AT1G18490, AT5G36001, AT2G44798, AT3G57030, AT5G57747,
AT4G26060, AT3G49420, CRR6, IPT7, AT3G07820, MIR398a, GASA6, AT5G02850, IMPA-8, BRL1, ROPGEF14, AT3G03240, CSTF77, AT5G22210, AT1G01230, CB5-A, AT3G18360, AT2G01023, AT4G22165, AT5G11000, AT3G21900, AT5G13900, TMK1, AT3G29185, AT3G05080,
BPM5, CKS1, AT4G14103, AT1G78265, NIC2, AT5G43310, BRIZ1, AT3G11590, AT2G36854, MNP, TIF3C2, ENDO5, XTH11, AT-HSFB2B, AT1G10586, KNAT6, AT3G46585, ABI2, AT4G30690, BLT, AT4G04730, ROP1, AT3G27930, DCP5, FER2,
XBAT32, AT5G15320, MS3, AT5G19095, AT4G00500, GSTF11, MCM8, AT3G27680, AT3G19620, AT1G30540, PKS4, AT4G20325, AT4G22753, AT1G27921, TNO1, AT3G61320, LrgB, MIPS3, NET3B, AT5G44005, AT1G03365, AT5G37795, AT5G35450, TBL27, AT3G04560,
AT5G13410, PIRL5, AT2G19300, AT5G02025, AT4G24410, AT1G62480, AT1G55175, AT5G60670, AT5G02640, AT5G59500, MLO7, HSFB4, SMT1, AT1G29025, MIR173, AT4G29400, XRN4, GCS1, AT4G28100, CLUB, AT4G01870, AT5G10070, AT1G60460, AT3G30805, AT3G24450,
AT1G03620, AT4G19090, AT3G19470, AT1G23300, AT4G01985, PLP9, AT3G22160, CIPK5, AT5G53770, AT5G05960, AT5G19440, AT4G33480, NARA5, AT5G56590, AT1G19390, AT5G47330, SUA, GA20OX1, TKL, AT1G44224, AT2G14846, AT1G29570, ABCC10, LATE, THA1,
AT5G62260, AT1G14670, DEP, AT5G26200, PSBP-1, ABCB20, AT1G15480, HSL2, CLE7, ORA47, BZIP34, AT2G19850, AT4G14096, AT1G80200, AT2G02910, AT5G28160, AT1G16220, AT1G21560, CLE45, AT3G53611, ATL2, AT2G33360, AT4G38860, AT1G35180, AT1G53760,
MIR156d, ISA1, AT5G02435, AT1G47670, AT2G35615, AT1G49150, AT5G42760, AT5G60400, ETP1, AT4G19360, HOS3-1, AT4G22785, AT1G63730, ITPK4, AT4G31960, AT2G31670, CLL2, AT1G21830, XTH9, AT5G58740, AT4G22265, AT3G62460, WRKY71, GLYI8, ALF4,
AT5G24970, AT1G20880, SUC9, ATMAK3, U1A, AT3G27825, UBC1, AT1G49210, AT4G38010, AT2G04852, AT1G36060, AT3G61755, AT2G42220, AT1G24210, AT1G21380, scpl20, Mik, BGLU28, RUG3, AT4G19550, AT2G12945, AT1G05550, QUA1, AT5G06440, AT4G39600,
AT1G15170, MKK8, AT2G23945, BAM1, MED9, AT5G16880, AT4G26485, PnsL1, AT1G60910, AT5G24490, APEM9, AT4G01703, AT2G25737, PRA1.B4, AT5G07160, AT3G52765, UTR5, SCL13, AT5G36960, FDM4, AT1G78040, AT5G58280, TTL3, NdhU, MLP168,
AT5G46980, AT1G24530, AT2G40802, AT1G03340, HB28, AT5G63180, PnsL4, AT1G10820, AT5G48420, AT5G19190, AT2G25409, BCCP2, AT2G24370, AT5G19570, MYB27, AT1G64910, AT5G48740, AT1G34150, AT5G22960, CNBT1, MES7, NOL, GH9A3, LHT1, AT4G28380,
MIR400, AT1G09812, AT5G38060, CYP79A2, AT2G38970, ATP3, AT3G56810, CYTC-1, AT1G61050, AT3G17640, AT1G28400, EXL5, AT4G03020, PVA12, WRKY30, AT1G73450, PUB43, AT5G49760, TGA3, OFP1, IQD12, AT4G29640, AT5G11290, AT1G34160, SERAT2;2,
AT1G06900, AT3G09595, UGT85A4, VIM1, BGLU11, HRB1, AT3G60920, AT1G26530, RUG1, AT3G43431, TCTP, AT4G15940, GRH1, AT2G24960, AT3G01170, AT2G35840, AT3G63320, AT1G08950, RbcX1, AT2G26520, AT1G77030, AT5G57720, AT5G45775, BIR6, AT2G27240,
AT5G54148, AT3G09800, AT2G33650, MYB106, AT3G27831, AT5G59410, ZFP4, PRXQ, AT4G35240, IMK2, ACR10, AT2G43370, MIR167c, AT2G37050, AT5G03360, AT4G17420, ASG7, AT1G51080, PHB1, TRM11, AT4G32915, AT3G56260, AT1G73630, AT4G14120, AT1G20220,
BGLU47, HDA18, AT2G17972, AT3G30845, AT4G19095, YDA, AT4G36390, AT1G10330, UMAMIT21, AT3G07620, AT1G79529, AT5G67150, AT3G56670, AT1G25420, AT1G80865, AT3G08780, AT4G20390, AT4G33840, AT4G24320, AT5G37478, HIPP27, AT5G08340, AT4G02715, MLH1, AT3G61400,
AT2G17723, SBT3.3, AT3G45730, AT3G58200, OTP82, TTN9, ATDUF1, PAP29, AT5G38040, AT5G52750, AT5G36230, AT1G31790, AT4G11213, AT3G61198, RLP29, AT1G16022, AT3G19085, AT5G13400, AT5G37450, p24beta2, AT1G80831, U11/U12-31K, OTP80, G-TMT, UBC4,
AT1G67820, AT1G34420, AT1G09390, MYC2, GSTF12, AT2G40390, AT3G28750, AT3G19890, AT5G65533, AT3G61950, AT3G50373, SCRL15, AT5G62110, AT4G12380, AT2G01010, CYP71B24, AT3G09200, REV, AT2G33850, NPL41, AT5G21960, AGAL1, AT3G56880, AT1G19930, AT4G12890,
AT1G14890, CCR1, AT5G41100, AT5G09770, MGT6, AT1G16350, ANNAT4, ERF104, AT5G35950, AT3G04410, MKK6, AT1G52855, AT4G19880, AT1G01305, LBD15, KEA2, AT5G46013, HB-8, AT2G48000, RTFL13, AT2G25355, LAC6, SESA3, MIR166g, SRF5,
AT5G44600, AT4G16442, AT2G14115, ALDH10A8, PUM2, CYP705A20, CYP707A2, AT1G05080, AT5G12920, AT1G04171, ENODL10, AT5G19750, LBD26, AT1G08760, AT3G56270, AT5G29044, AT4G21260, AT3G02100, MEK1, AT2G24300, SAY1, AT5G54062, AT3G29190, VIN3, AT1G66245,
AT2G23950, AT1G03103, AT1G31935, GA3OX2, AT3G24850, GGH1, ATM, AT2G45260, LBD14, ATSYTF, AT3G13160, AT1G70581, AT5G25415, HMG, COL1, AT5G24390, AT4G11216, AT1G61500, AT1G29010, AT4G18030, AT4G18490, AT5G66780, AT4G23840, AT5G03445, AT4G08790,
AT3G45680, AT5G55010, XPB2, AT3G46666, AT5G56480, AT3G60650, AT5G37000, AT1G72420, AT3G43432, KAN3, AT4G26390, AT5G51950, CaS, NAC001, AT4G24060, AT5G22720, AT3G01331, AT4G02820, MIR781a, AT4G40070, OEP37, AT3G60670, AT5G03550, LBD31, AT2G39670,
AT2G45010, AT5G42570, MS1, AT2G02600, AT5G19510, AT3G20850, AT3G54740, CPL5, IPK2a, AT3G13020, CRK23, MCT2, AT3G21475, AT1G06320, PDS1, AT2G42190, AT3G51870, ADNT1, AT5G07860, ZEU1, AT2G25420, AT5MAT, AT3G27800, AT3G54730, MTPB1,
AT1G75880, UGP3, AT5G06890, AT1G78180, CYP96A9, AT2G35420, NF-YC5, BGAL9, AT3G02760, AT3G18700, MIR864, RAS1, AT2G33520, AT3G25190, DAC, BZIP60, LUT2, AT5G60820, AT5G66490, MPK10, AT5G35050, AT5G41109, AT2G32580, AT2G47844, DRH1,
ORP3C, CYP81F4, AT4G29980, AT4G29240, AT4G29020, AT5G23430, TBL30, UNE16, GR-RBP3, AT5G65540, AT3G12950, PDF1.2c, DGD2, AT5G06430, AT2G01990, AT1G74929, ARI12, SBT3.12, AT1G71828, AT5G08440, AT1G21670, AT1G08670, AT1G10385, AT2G20760, G18F,
AT5G09820, AT5G43710, AT1G22080, AT5G58100, AT4G22754, AT3G15690, MIR840, AT2G18770, LECRKA4.3, ADF11, ATI1, AT3G44800, CKB2, AT2G21570, AT4G29690, AT1G29740, HEME1, AT4G26220, FKBP15-2, AT5G06540, AT5G19890, AT1G59960, AT1G54020, AT5G01050, AT4G02320,
PCR1, GAUT1, AT1G75980, AT1G02740, AT4G22280, GRP4, GAE1, FD1, AT2G29520, SK15, AT1G21651, AT3G59330, AT5G13940, ARPN, CHLM, APL2, chx28, AT1G75760, ENP, AT5G64460, AT5G63270, AT5G45720, AT3G09032, AT5G62030, TAF8,
DPMS2, AT4G24160, AT2G42170, REF4, AT3G46610, AT4G35720, AT4G01580, AT1G79030, AT3G48210, AT3G59730, ORC4, BAM3, AT3G50210, AT5G57910, AT5G63930, AT5G54067, AT1G15757, CA1, AT1G27570, AT3G60320, AT5G55060, AT3G08630, AT5G53540, AT3G43880, AT1G49420,
AT3G58960, AT5G06940, AT2G15710, AT2G02660, AT3G52040, KCS12, AT1G50732, AT4G12760, AT3G52170, AT2G25310, AT1G75960, ELF5A-3, AT3G20530, AT4G20000, PAP9, AT2G03790, HAOX2, AT3G45200, AT1G22510, GLR2.2, AT4G14301, AT1G76460, AT1G26640, ZAR1, AT1G15490,
AT4G21865, AT2G38500, AT5G28590, PAB7, HBT, SCRL13, AT1G76670, AT1G23980, AT2G25830, AT5G02910, AT2G34360, AT4G03170, AT1G68500, AT1G67250, AT1G72910, AT2G37870, AT3G48800, AT1G27700, AT1G69350, At1g78690p, AT2G44195, AT4G29560, GTA2, GBF4, ECT3,
AT5G54215, AT2G22590, AT2G31820, CSLB02, AT5G49448, IQD16, AT3G18930, PUT1, PTAC14, AT1G35181, AT5G57570, APG1, AT5G63195, LCR69, AT1G20580, AT2G05752, AT1G21070, LPA2, UPL7, AT3G51150, AT3G27240, AT1G35560, AT3G61270, AT1G32030, AT1G08165,
CYP705A18, AT3G58210, AT1G63100, AT3G26147, KUP3, GSTU21, AT1G72720, AGT2, AT3G61035, AT1G30280, AT3G27027, AGP17, MRD1, AT3G44630, ABCG22, AT3G48620, AT1G21090, AT5G18640, WOX11, AT2G01020, GLIP7, AT2G20625, AT5G18370, AT2G35945, AT2G22821,
LAG13, AT4G16270, XTH21, AT2G03140, AT5G39940, PHT3;2, HCD1, AT1G29840, CRK6, AT5G23700, AT2G27340, PIRL7, AT1G68960, AT3G04820, AT2G20835, AT3G49610, AT5G43720, FAR4, XTH31, AT2G16520, AT5G03700, RKF3, AT5G39450, AT2G04650, AT5G51170,
AT1G68930, AT4G28450, DAR3, RPE, AT1G20400, AT5G49410, AT1G78760, AT3G09000, FTSH12, AT3G24517, WRKY32, AT2G42780, AT2G43200, SESA2, AT2G01900, LCB1, AT1G48570, AT5G61180, AT5G10130, ZFWD1, MLO10, AT2G02870, NAC073, U3B, AT5G43020,
AT1G67540, AT1G15320, VPS26B, KNU, MFDX2, AT5G52965, AT1G26730, AT2G34250, ALPHA DOX2, XTH6, AT5G27390, ACA9, VAMP713, ABCG3, FDM2, hemf2, AT5G11500, AT1G61860, RSR4, AT4G33550, AT4G36050, AT3G21380, CRN, ZFP1, LBD24,
AT3G44790, AT5G20950, AT1G57790, AT1G76840, AT3G48860, AMP1, AT2G24395, AT1G30795, AT5G24200, AT4G17250, AT3G43980, SHD, GATA13, AT3G17520, AT3G55780, SCPL34, CNI1, KAC1, AT5G45200, AT1G57550, IMD3, AT5G01420, BZIP25, AT5G10730, MIR862,
AT5G62350, AT4G16360, EC1.1, AT3G49270, AT1G17744, NUDT16, STN1, AT3G59845, AT2G19350, AT5G57250, AT5G63700, CYP71B4, LUL4, AT1G75360, AT1G76380, AT5G03620, AT3G57580, AT5G25470, AT3G06090, AT3G11300, AT4G13650, AT4G10600, AT1G13160, AT2G25130, AT2G35744
